Set: PMC7538956-41467 2020 18817 MOESM1 ESM.docx-15-P53 Pathway Gene Set 6 TP53
Species: Homo sapiens
Database: Enrichr library Rummagene transcription factors
Study: PMC7538956
Set type: gene sets mined from supplementary tables of open-access papers
Resource: https://rummagene.com/

Genes (25):
- SAT1 (spermidine/spermine N1-acetyltransferase 1)
- SDC1 (syndecan 1)
- SEC61A1 (SEC61 translocon subunit alpha 1)
- SERPINB5 (serpin family B member 5)
- SERTAD3 (SERTA domain containing 3)
- SESN1 (sestrin 1)
- SFN (stratifin)
- SLC19A2 (solute carrier family 19 member 2)
- SLC35D1 (solute carrier family 35 member D1)
- SLC3A2 (solute carrier family 3 member 2)
- SLC7A11 (solute carrier family 7 member 11)
- SOCS1 (suppressor of cytokine signaling 1)
- SP1 (Sp1 transcription factor)
- SPHK1 (sphingosine kinase 1)
- ST14 (ST14 transmembrane serine protease matriptase)
- STEAP3 (STEAP3 metalloreductase)
- STOM (stomatin)
- TAP1 (transporter 1, ATP binding cassette subfamily B member)
- TAX1BP3 (Tax1 binding protein 3)
- TCHH (trichohyalin)
- TCN2 (transcobalamin 2)
- TGFA (transforming growth factor alpha)
- TGFB1 (transforming growth factor beta 1)
- TM4SF1 (transmembrane 4 L six family member 1)
- TM7SF3 (transmembrane 7 superfamily member 3)
